DISEASES Curated Gene-Disease Association Evidence Scores 2025
Organism: Homo sapiens
Source: Harmonizome
Disease gene evidence scores by manual literature curation

ITPKC (Lymphadenitis)
NOTCH3 (CADASIL)
LMNA (Progeria; OMIM mapping confirmed by DO. [SN]. (Human Disease Ontology, DOID_3911))
SOST, SQSTM1, TNFRSF11A, TNFRSF11B, EXT2, EXT1 (Hyperostosis; A bone remodeling disease that results in an abnormal growth of located_in bone. (Human Disease Ontology, DOID_205))
GLRB, GLRA1, SLC6A5 (Hyperekplexia)
RANBP2 (Encephalitis; Encephalitis is a nervous system infectious disease characterized as an acute inflammation of the brain. The usual cause is a viral infection, but bacteria can also cause it. Cases can range from mild to severe. For mild cases, you could have flu-like symptoms. Serious cases can cause severe headache, sudden fever, drowsiness, vomiting, confusion and seizures. (Human Disease Ontology, DOID_9588))
CHN1, PRSS56, MAFB, MFRP (Hyperopia)
VHL (Hemangioblastoma)
ATP1A3, ATP1A2 (Hemiplegia)
HFE, HAMP, SLC40A1, TFR2, HJV (Hemochromatosis; A metal metabolism disorder characterized by the accumulation of iron in various organs of the body. (Human Disease Ontology, DOID_2352))
CTNS (Cystinosis)
NEU1, GNPTAB, GNPTG, MCOLN1 (Mucolipidosis; A lysosomal storage disease that is characterized by a deficiency of the enzyme alpha-N -acetyl neuraminidase (sialidase). (Human Disease Ontology, DOID_3343))
BRAF, MAP3K1, MAP2K1 (Histiocytosis; A lymphatic system disease that is characterized by an excessive number of histiocytes. (Human Disease Ontology, DOID_3405))
RS1 (Retinoschisis)
ASXL1, TET2, SRSF2, DNMT3A, KIT, RUNX1 (Mastocytosis; OMIM mapping confirmed by DO. [LS]. (Human Disease Ontology, DOID_350))
ADGRG1, TUBB2B (Polymicrogyria; A congenital abnormality of the cerebral hemisphere characterized by an excessive number of small gyri (convolutions) on the surface of the brain. (Human Phenotype Ontology, HP_0002126))
AR (Alopecia; A hypotrichosis that is characterized by a loss of hair from the head or body. (Human Disease Ontology, DOID_987))
COMP (Pseudoachondroplasia; An osteochondrodysplasia that has_material_basis_in mutations in the COMP gene which results_in short limb dwarfism. (Human Disease Ontology, DOID_0080047))
MAN2B1 (alpha-mannosidosis; A lysosomal storage disease that has_material_basis_in deficiency of the alpha-D-manosidase enzyme resulting in the impairment of cell function from a build up of complex sugars derived from glycoproteins in the lysosome. (Human Disease Ontology, DOID_3413))
SLC7A9, SLC3A1 (Cystinuria; An amino acid metabolic disorder that involves the formation of cystine stones in the kidneys, ureter, and bladder. (Human Disease Ontology, DOID_9266))
FLT4 (Lymphedema)
PIGA, PIGT (Hemoglobinuria)
SAA2, SAA1 (Osteomyelitis; A bone inflammation disease that results_from infection located_in bone and located_in bone marrow. (Experimental Factor Ontology, EFO_0003102))
AADAC, RB1, MYCN (Retinoblastoma; A retinal cell cancer and malignant neoplasm of retina and neuroblastoma and neuroendocrine tumors that derives_from the tissues of the retina. (Human Disease Ontology, DOID_768))
PSEN1, PSENEN, NCSTN (Hidradenitis)
SNAI2, KIT (Piebaldism; OMIM mapping confirmed by DO. [SN]. (Human Disease Ontology, DOID_3263))
CP (Aceruloplasminemia; An iron metabolism disease that has_material_basis_in a mutation in the ceruloplasmin gene characterized by progressive neurodegeneration of the retina and basal ganglia and diabetes mellitus. (Human Disease Ontology, DOID_0050711))
TSC1, TSC2 (Lymphangioleiomyomatosis)
LZTR1, SMARCB1, NF2 (Schwannomatosis)
PAH, GCH1, QDPR, PTS (Phenylketonuria; An amino acid metabolic disorder that is characterized by a mutation in the gene for the hepatic enzyme phenylalanine hydroxylase (PAH), rendering it nonfunctional. (Human Disease Ontology, DOID_9281))
